presumptive rhombomere 6
Danio rerio, ZFIN single-gene phenotypes, by affected structure or process

Embryonic structure, part of the neural keel, that gives rise to rhombomere 6.

Identifier: ZFA:0001210
Parent terms: is a anatomical entity; is a embryonic structure; part of hindbrain neural keel
Aspect: zebrafish anatomy

Genes whose perturbation gives this phenotype (1):
- hnf1ba (HNF1 homeobox Ba): (decreased distribution) hnf1ba<hi2169Tg/hi2169Tg> ZDB-PUB-011214-8
